Disease: glucose transporter type 1 deficiency syndrome 2
Species: Saccharomyces cerevisiae S288C
Database: Alliance of Genome Resources disease annotations
Description: A dystonia characterized by paroxysmal exercise-induced dyskinesia involving transient abnormal involuntary movements in the exercised limbs that has material basis in heterozygous mutation in the SLC2A1 gene on chromosome 1p34.
Identifier: DOID:0090045
Synonyms: childhood-onset GLUT1 deficiency syndrome 2; dystonia 18; DYT18; GLUT1 deficiency syndrome 2; GLUT1DS2; PAROXYSMAL EXERCISE-INDUCED DYSKINESIA WITH OR WITHOUT EPILEPSY AND/OR HEMOLYTIC ANEMIA
Parent terms: is a autosomal dominant disease; is a glucose transporter type 1 deficiency syndrome; is a dystonia
Evidence codes: IEA electronic annotation

Associated genes (2):
- VPS73 (putative sugar transporter): implicated via orthology, IEA based on SLC2A1 (Hsa)
- VVS1 (Vvs1p): implicated via orthology, IEA based on SLC2A1 (Hsa)
